Organism: Rattus norvegicus
Source: Gene Ontology annotations
Aspect: biological process
Evidence codes: IEA electronic annotation; ISO sequence orthology

Genes annotated directly (3):
- Epha2 (Eph receptor A2): involved in, IEA; ISO
- Lrp5 (LDL receptor related protein 5): acts upstream of or within, ISO | involved in, IEA
- Lrp6 (LDL receptor related protein 6): acts upstream of or within, ISO | involved in, IEA

Genes annotated directly: acts upstream of or within, ISO (11):
- Msx2 (msh homeobox 2)
- Csf1 (colony stimulating factor 1)
- Kdm5b (lysine demethylase 5B)
- Slc12a2 (solute carrier family 12 member 2)
- Ddr1 (discoidin domain receptor tyrosine kinase 1)
- Etv4 (ETS variant transcription factor 4)
- Src (SRC proto-oncogene, non-receptor tyrosine kinase)
- Ccl11 (C-C motif chemokine ligand 11)
- Btrc (beta-transducin repeat containing E3 ubiquitin protein ligase)
- Pml (PML nuclear body scaffold)
- Tbx3 (T-box transcription factor 3)

Further genes annotated to more specific terms (13):
Ar, Areg, Csmd1, Esr1, Med1, Ncoa3, Pgr, Phb2, Tfap2c, Tgfb1, Vdr, Wnt4, Wnt5a

GO term: branching involved in mammary gland duct morphogenesis
The process in which the branching structure of the mammary gland duct is generated and organized. The mammary gland is a large compound sebaceous gland that in female mammals is modified to secrete milk.
Identifier: GO:0060444
Synonyms: mammary gland branching morphogenesis
Parent terms: is a branching morphogenesis of an epithelial tube; part of mammary gland duct morphogenesis
Child terms with annotated genes: lateral sprouting involved in mammary gland duct morphogenesis (2); mammary gland branching involved in thelarche (6); mammary gland branching involved in pregnancy (7); branch elongation involved in mammary gland duct branching (6)
